Brunner syndrome
Homo sapiens, Rat Genome Database disease ontology annotations

An amino acid metabolic disorder characterized by recessive X-linked inheritance, impaired monoamine metabolism, impulsive aggressiveness and mild mental retardation that has material basis in mutation in the MAOA gene on chromosome Xp11.

Identifier: DOID:0060693
Synonyms: BRNRS; MAOA-RELATED CONDITION; monoamine oxidase A deficiency
Parent terms: is a X-linked recessive disease; is a intellectual disability; is a impulse control disorder; is a syndrome; is a amino acid metabolic disorder
Evidence codes: EXP inferred from experiment; IAGP association of genotype and phenotype; ISS sequence or structural similarity

Genes annotated directly (1):
- MAOA (monoamine oxidase A): EXP from CTD PMID:8211186; IAGP from ClinVar; IAGP from OMIM; 6 more
